Organism: Homo sapiens
Source: Enrichr library Rare Diseases AutoRIF ARCHS4 Predictions
Set type: genes associated with a disease
Resource: https://amp.pharm.mssm.edu/geneshot/

Genes (200):
GATAD2A, MTOR, NFE2L1, CTNNA1, SNX9, ASXL1, HNRNPUL1, NUP98, CHD4, GPR107, ILF3, ZFP91, DDB1, UBP1, PKD1P1, SEC61A1, HDGF, SRCAP, BLTP2, TRAF7, SEPTIN9, TRRAP, SRRM2, CENPB, SLC4A2,
SLC39A7, CAD, ARHGAP35, CNOT12, ANKRD52, LMNB1, CALR, RAB35, LARP1, PRR12, MYO1C, LAMC1, UBTF, MPRIP, FLII, ACIN1, INF2, SNRNP200, NDST1, PCNX3, NACC1, SETD1A, ABCC1, PIEZO1, LRRC59,
PRPF8, DIDO1, GTF3C1, MLEC, PRRC2A, TRAPPC10, LMNA, MYOF, HTT, SBF1, TRIP12, NUMA1, FBXL19, SCRIB, SZRD1, CPSF7, ZDHHC5, GCN1, UBR4, PSMD3, HCFC1, AKT1, DNM2, EIF4G1, EEF2,
MAPKAPK2, SURF4, PTPN11, STRN4, MAPKAP1, CNOT1, LMNB2, SEC16A, SLC12A4, GANAB, ARFGEF2, ANAPC2, TLN1, PRKDC, VARS1, TPM4, ACTN1, TASOR2, UBE2Z, SYMPK, TRIO, SLC7A1, NOP9, FAM168B, HMGXB3,
INPPL1, POM121, PHRF1, PRRC2B, BAG6, SELENON, NIBAN2, UBE3C, ADIPOR2, TAF15, RANGAP1, APH1A, ERF, POLR2A, CNOT3, HNRNPL, UPF1, CLTC, KDM5C, RRBP1, CHPF2, INTS1, PTBP1, U2AF2, LONP1,
CLUH, HUWE1, ACTN4, CARM1, BCL9L, DHX37, LAMP1, FAM120A, CDC42BPB, DLST, NUP205, ABL1, CHERP, LAMB2, PRKCSH, P4HB, MOGS, DVL3, PLXNB2, CCAR2, SDF4, TRIM28, DHX38, PTPN23, DAG1,
NSD2, INCENP, HDLBP, ARHGEF11, CMTR1, EIF3B, CIC, SND1, TAOK2, HYOU1, CTNND1, NCOR2, KMT2B, RAI1, WDR1, RAD23B, GALNT2, KHSRP, HNRNPU, MCM3AP, FLNA, DOT1L, HIRA, EIF3A, OSBP,
SNX33, RPTOR, DDX42, NUP153, TMEM63B, PIP5K1A, KIFC1, GBF1, MYH9, NPLOC4, RP11-958N24.1, ATXN2L, SP1, TBC1D9B, SCAF1, ZC3H7B, AP3D1, SMG5, TCF20, ESYT2, REXO1, RCC2, IPO7, ETF1, SUPT6H

Gene list: Endometrial stromal sarcoma
